BIOCARTA_ACE2_PATHWAY
Mus musculus, MSigDB 2026.2.Mm, BioCarta pathways

Angiotensin-converting enzyme 2 regulates heart function. Cardiovascular diseases are predicted to be the most common cause of death worldwide by 2020. The major regulator of blood pressure homeostasis is the renin-angiotensis system. Angiotensinogen is digested by renin to produce angiotensin I (AGT I). AGT I is an inactive 10 amino-acid peptide that is further degraded to produce angiotensin II by the agiotensin-converting enzyme (ACE). Angiotensis II is the master regulator of blood pressure increase acting on the heart, kidneys and blood vessels. Angiotensin II causes direct constriction of the resistance vessels and stimulation of the adrenal cortex to increase blood volume and sodium absorption. In 2000, Tipnis et al., discovered ACE 2 a second carboxypeptidase that digests angiotensin. ACE is a di-peptidase, cleaving off 2 peptides from the c-terminal end of angiotensin. ACE 2 only cleaves 1 amino acid to produce angiotensin 1-9 (AGT 1-9) which has no identified function at this time. AGT 1-9 is not converted to angiotensin II but further degraded by ACE to AGT 1-7, a vasodilator. It would appear that ACE 2 inhibits the formation of angiotensin and reduces blood pressure increases. Crackower et al determined that ace2 -/- mice suffered significant heart defects at 6 months. Further deletion of ACE resulted in restored cardiac functions.

Members (13):
- Ace (angiotensin I converting enzyme)
- Ace2 (angiotensin converting enzyme 2)
- Agt (angiotensinogen)
- Agtr2 (angiotensin II receptor, type 2)
- Agtrap (angiotensin II, type I receptor-associated protein)
- Cma1 (chymase 1, mast cell)
- Col4a1 (collagen, type IV, alpha 1)
- Col4a2 (collagen, type IV, alpha 2)
- Col4a3 (collagen, type IV, alpha 3)
- Col4a4 (collagen, type IV, alpha 4)
- Col4a5 (collagen, type IV, alpha 5)
- Col4a6 (collagen, type IV, alpha 6)
- Ren1 (renin 1 structural)
